negative regulation of T cell activation
Xenopus tropicalis, Gene Ontology annotations

Any process that stops, prevents, or reduces the frequency, rate or extent of T cell activation.

Identifier: GO:0050868
Synonyms: down regulation of T cell activation; down-regulation of T cell activation; downregulation of T cell activation; negative regulation of T lymphocyte activation; negative regulation of T-cell activation; negative regulation of T-lymphocyte activation
Parent terms: is a regulation of T cell activation; is a negative regulation of lymphocyte activation; is a negative regulation of leukocyte cell-cell adhesion
Regulates: negatively regulates T cell activation
Child terms with annotated genes: negative regulation of T cell proliferation (13); negative regulation of alpha-beta T cell activation (6)
Aspect: biological process
Evidence codes: IBA biological aspect of ancestor; IEA electronic annotation; ISS sequence or structural similarity

Genes annotated directly (4):
- ptpn22 (protein tyrosine phosphatase non-receptor type 22): involved in, IBA
- tnfaip8l2 (TNF alpha induced protein 8 like 2): involved in, IBA
- pag1 (phosphoprotein membrane anchor with glycosphingolipid microdomains 1): acts upstream of or within, IEA | involved in, IBA
- cblb (Cbl proto-oncogene B, E3 ubiquitin protein ligase): acts upstream of or within, ISS

Further genes annotated to more specific terms (14):
lgals9c vsir tnfrsf21 lgals9 cd80 hhla2 cd86 LOC100496873 tnfrsf14 LOC100489320 pdcd1lg2 LOC101731191 LOC105945375 lgals9b
